Therapeutic Target Database, preclinical target

Drugs by highest clinical status
Preclinical: LpxC-1
Terminated: RC-01
Investigative: Palmitoleic Acid (inhibitor); 3-(heptyloxy)benzoic acid (inhibitor); BB-78484 (inhibitor); BB-78485 (inhibitor); Tu-514 (inhibitor); Cacodylate Ion (inhibitor); MYRISTIC ACID (inhibitor)

Function: Involved in the biosynthesis of lipid A, a phosphorylated glycolipid that anchors the lipopolysaccharide to the outer membrane of the cell.
EC number: EC 3.5.1.108
Class: Carbon-nitrogen hydrolase
Synonyms: Pseudo UDP-3-O-acyl-GlcNAc deacetylase; EnvA protein
Gene: Pseudo lpxC
Target: Pseudomonas UDP-3-O-acyl-GlcNAc deacetylase (Pseudo lpxC)
